microRNA set: cytoplasm (GO:0005737)
Species: Gallus gallus
Database: miEAA, GO Annotations indirect mature

microRNAs (4):
- gga-miR-221-3p
- gga-miR-375
- gga-miR-103-3p
- gga-miR-21-5p
